Organism: Bos taurus
Source: Gene Ontology annotations
Aspect: biological process
Evidence codes: IEA electronic annotation

Genes annotated directly (1):
- GSN (gelsolin): involved in, IEA

Further genes annotated to more specific terms (3):
- ABL1 (ABL proto-oncogene 1, non-receptor tyrosine kinase)
- RIPOR2 (RHO family interacting cell polarization regulator 2)
- DOCK8 (dedicator of cytokinesis 8)

GO term: regulation of establishment of T cell polarity
Any process that modulates the frequency, rate or extent of establishment of T cell polarity.
Identifier: GO:1903903
Synonyms: regulation of establishment of T lymphocyte polarity; regulation of establishment of T-cell polarity; regulation of establishment of T-lymphocyte polarity; regulation of T cell polarization; regulation of T lymphocyte polarization; regulation of T-cell polarization
Parent terms: is a regulation of establishment of cell polarity
Regulates: regulates establishment of T cell polarity
Child terms with annotated genes: negative regulation of establishment of T cell polarity (1); positive regulation of establishment of T cell polarity (2)
